Organism: Homo sapiens
Source: GenCC gene-disease validity submissions

Genes (1):
- CACNA1G (calcium voltage-gated channel subunit alpha1 G): definitive (autosomal dominant, Ambry Genetics); definitive (autosomal dominant, Illumina) PMID:26456284 PMID:29878067; strong (autosomal dominant, Labcorp Genetics (formerly Invitae)) PMID:29878067 PMID:31836334; strong (autosomal dominant, G2P) PMID:29878067 PMID:31836334

Disease: spinocerebellar ataxia 42, early-onset, severe, with neurodevelopmental deficits
Identifier: MONDO:0060758
